Kinase: PNCK (pregnancy up-regulated nonubiquitous CaM kinase)
Species: Homo sapiens
Database: KEA3, prePPI library
Content: binding partners predicted by PrePPI

Interacting proteins (332):
COQ8A AURKA OXSR1 PSKH1 MUSK NOTCH4 NOTCH1 RPS6KB2 JAK3 DAPK2 KDM4B NUAK2 MYLK3 PAK6 BRSK2 DNAI2 SIK1 ASB15 TRIB3 KSR1 PHKG1 CDKL1 FGFR2 PPFIA3 PRKD1
CCNP PAK1 PRKACA GRK2 CDK2 WDR54 PNCK SRC CSNK2A3 ANKRD35 BRAF CCNB1 TNNI3K GNB2 CDK1 MAP2K6 CSNK1G3 PRKCZ ANKRD33B CDC42BPG FYN ANKRD24 PPP1R16A LMTK1 MAPK3
IRAK4 PRKY ANK1 MARK4 CAMKV ANKRD42 HIPK4 MIB2 GNB4 PXK MAPK15 MAP3K4 CDK9 KAZN PDPK1 CCND1 PRKX KALRN ACVR2B TSSK1B ESPNL CSNK2A1 PLK5 EPHA10 SCYL1
MAPK4 LATS2 ANKRD37 CDK7 PRKCA CCNA2 RUNX1T1 CSNK1G1 GNAI2 PPP1R27 RET CDK14 STK25 SAMD11 HIPK3 ESPN NIM1K DYRK3 CAMKK2 NPR1 NRK GRK7 CELF3 MAP3K19 CIT
PRKAR2A AGAP1 ANKS6 PRKCQ MATK ANKRD65 LCK PRKG1 MAST3 ANKS4B ASB16 LATS1 TRIB1 HOXB1 RPS6KA1 YWHAQ STKLD1 ULK2 CAMK2B RPS6KA3 CDKN2A EPHB6 BCORL1 MAPK8IP3 MARK2
SRPK1 MAP4K1 DYRK1A PRKCD CSNK1D WNK2 STK11 DRC8 ABTB2 RAVER1 MAP2K7 PKMYT1 SPTAN1 EPHA5 ITK GRK4 KANK4 STK32C SNRK PAK4 ANKS3 SBK1 MAP3K6 YWHAG ANKRD53
MAP2K1 RND2 CDK4 CAMK4 AAK1 CDK5R2 NEK3 ANKRD9 PRKACB CSNK1E YWHAE MAST1 MAPK8 TTBK1 MAPK12 PSKH2 TRPV5 STK32B C2CD4C JAK2 PAK3 ASPG BSN HUNK SFN
PRKCG MAP3K21 ASB12 PRKCH PPFIA4 CCND3 CDK13 CDKL2 VCP CDK18 EGFR CDK10 RPS6KB1 GSK3B KSR2 FEM1A ANKRD34A DCLK2 PRKCI CALML3 PRKAR1B ANKRD55 CHEK1 NEK10 PLEKHH3
MAP3K5 NPAS4 PIM3 AKT1 FES TRPC5 STK26 DAPK1 CSNK1A1L CDK20 GRK5 PAK2 GSK3A YWHAB HIPK1 ACVR1C MAP3K14 RPS6KC1 ARHGEF4 PPP1R12C MYLK4 TSSK2 ASB18 OBSCN ELAVL3
DYRK1B CDKL4 PPFIA2 ANKEF1 RPS6KL1 PKN3 ANKK1 TSSK6 ILK CDK15 ASB14 MAPK6 FKBP1B TAOK1 ERN2 CDK5 NFKBID GNB5 RAPGEF3 TESK1 ASB10 PTK2B YWHAZ ANKRD34C ULK1
GNB3 MAP4K2 CAMK1D CAMK2G DAPK3 SRPK3 CASKIN1 CSNK1G2 MAP3K10 PLK1 LYN PRKCB PRKAA1 ANKRD34B NEK5 PRKAA2 PAK5 DMPK EMX1 GRK1 PLK3 MAST4 ROCK1 RPS6KA4 LIMK1
CAMK2A PTK6 NEK8 RYR1 USH1G NEK9 NEK4 KANK3 MAPK11 ASB4 AJAP1 IKBKE SRMS CAMKK1 PKDCC MAPK1 BRSK1 MYLK SPEG PRKCE NKD2 RPS6KA6 EPHA6 SBK2 PDPK2P
MAP2K2 PRKAR2B MYLK2 GUCY2F PRKACG GSG1L CSNK2A2 STK38 AMHR2 RPS6KA2 SIK2 CAMK2D CDK5R1 STK39 DIPK1B MAP3K3 STK32A PHKG2 ESR1 AURKC MAST2 IRAK1 SOCS1 MINK1 DCLK1
MAK TNK2 LTK DAZL CAMK1 NRBP2 GNB1
